microRNA set: interleukin-4 production (GO:0032633)
Species: Mus musculus
Database: miEAA, GO Annotations indirect mature

microRNAs (12):
mmu-miR-133a-5p, mmu-miR-139-5p, mmu-miR-146a-3p, mmu-miR-146a-5p, mmu-miR-146b-5p, mmu-miR-1894-5p, mmu-miR-210-3p, mmu-miR-24-3p, mmu-miR-34a-3p, mmu-miR-34a-5p, mmu-miR-34c-5p, mmu-miR-380-3p
